Gene list: repressing transcription factor binding (GO:0070491)
Species: Caenorhabditis elegans
Database: WormEnrichr library GO Molecular Function GeneRIF Predicted zscore
Set type: genes predicted for the term from their co-expression with genes already linked to it

Genes (178):
nfya-1, dpff-1, sftb-1, T26C12.3, mrg-1, xpo-1, sys-1, phf-10, apr-1, dscc-1, top-1, gon-4, K04G7.1, F44F1.6, ccep-97, plk-1, lsd-1, ulp-2, sdc-1, ztf-18, hmp-1, cdc-14, ZK512.1, cyb-1, sorf-1,
ctf-4, hrpf-2, capg-2, swsn-7, hcp-6, cdl-1, gid-1, dpy-26, mab-20, ZK484.3, inx-3, hel-1, F54D5.5, R07E4.5, htz-1, cbp-1, cdk-4, unc-71, T23F11.4, tag-294, baz-2, K08F9.4, lex-1, cec-5, W05H9.4,
swsn-4, top-2, dcap-2, set-1, citk-1, lin-53, srgp-1, ZK1053.4, lag-1, F33E2.5, hmg-1.2, ham-3, lsy-2, emb-5, lsy-12, pap-1, sms-2, chdp-1, hsr-9, lin-54, gei-6, swsn-6, ani-1, T07F8.4, coh-1,
citk-2, taf-12, sex-1, lin-37, Y42H9AR.4, ced-4, hst-6, T05H10.4, jhdm-1, icp-1, R09F10.3, mcm-7, mes-4, ceh-58, npp-8, cec-4, aph-1, F10E9.3, nrde-3, pcmd-1, zen-4, rgs-5, sup-17, snfc-5, C04A11.2,
swan-1, blos-8, capg-1, rtfo-1, EEED8.15, set-21, ergo-1, asd-1, F52D10.2, brf-1, cya-1, cdc-25.2, cic-1, C01G6.3, hlh-2, pcn-1, tba-1, sas-4, rif-1.1, mis-12, pbrm-1, sgo-1, vps-72, cam-1, noca-1,
mys-1, set-25, pola-1, mig-14, C05D9.7, kle-2, C35E7.5, smc-3, pqn-59, chd-1, spr-5, tam-1, F12F6.1, fbxc-51, attf-2, sur-2, scc-1, let-418, C17E4.20, ZK154.5, pen-2, unc-59, F31A3.5, jmjd-2, bath-9,
unc-40, bet-2, ceh-86, lin-65, nrd-1, swsn-9, ced-9, ndc-80, ZC13.1, efl-1, ztf-11, isw-1, pqn-21, alg-2, mbk-2, inx-7, gfl-1, cyk-4, ubr-5, panl-3, rbr-2, swsn-2.2, hasp-1, pqe-1, tres-1,
him-1, dsh-2, wrm-1
